Organism: Homo sapiens
Source: Harmonizome dataset WikiPathways Pathways 2014
Set type: pathway

Genes (44):
ABL1, AKT1, APC, AURKB, CAMK4, CDC42, CDK1, CFL2, CLASP1, CLIP1, DPYSL2, DVL1, EPHB2, GNAQ, GSK3B, KIF2C, LIMK1, MAP1B, MAPKAPK2, MAPRE1, MAPT, MARK1, MARK2, PAK1, PARD6A,
PHLDB2, PIK3CA, PRKACA, PRKCA, PTEN, PTPRA, RAC1, RHO, ROCK1, SPRED1, SRC, STAT3, STMN1, TAOK1, TESK2, TIAM1, TPPP, TRIO, WNT3A

Gene list: Regulation of Microtubule Cytoskeleton(Homo sapiens)
